zinc ion transmembrane transporter activity
Homo sapiens, Harmonizome dataset GO Molecular Function Annotations 2015

Catalysis of the transfer of zinc (Zn) ions from one side of a membrane to the other. (Gene Ontology, GO_0005385)

Link: http://amigo.geneontology.org/amigo/term/GO:0005385
Set type: molecular function

Genes (14):
SLC30A1, SLC30A3, SLC30A4, SLC30A5, SLC30A6, SLC30A8, SLC39A1, SLC39A12, SLC39A13, SLC39A14, SLC39A2, SLC39A3, SLC39A4, SLC39A6
